# KMT2A (lysine methyltransferase 2A)

Organism: Homo sapiens
Source: ChEA3 tissue library, muscle
Content: genes co-expressed with the factor in samples of this tissue

Co-expressed genes (300):
SETD2, NIPBL, BPTF, KMT2E, NFAT5, BRAF, EP300, KMT2C, PHC3, NR2C2, NCOR1, NF1, ASH1L, CHD2, HECTD4, ATXN2, SON, NKTR, ATXN7, PHIP, SYNRG, ARID1B, KAT6A, SP1, PRRC2C,
ALMS1, ARID2, TET2, MDM4, DICER1, BAZ2B, LATS1, INO80D, MON2, ZNF292, USP34, KANSL1, LRCH3, NHSL2, POU2F1, MED13L, MKLN1, ANKRD17, MIDEAS, RSF1, CHD9, TNRC6B, WDFY3, ATAD2B, BOD1L1,
UTRN, SCAF11, BDP1, SPEN, HMBOX1, MBD5, UBN2, CEP95, MYSM1, AGO3, ANKHD1, MAK, SIN3A, STARD9, SYNE1, LCOR, RFX3, DMTF1, SMG1, AP000769.1, TAF1, SMG1P1, PDS5B, TNRC6A, GATAD2B,
ZNF587, PRSS48, DIP2C-AS1, FBXL20, NAIP, GPATCH2L, ANKRD12, CPLANE1, NPIPB4, ATF7IP, VPS13B, HELZ, AAK1, NSD3, PLET1, POGZ, QSER1, RP11-274B21.1, ZNF207, MRTFB, PRDM2, HUWE1, ZNF236, HOOK3, ZNF814,
ANKRD36, NFIA, HYCC2, CDK12, ZBTB37, BLTP1, EMSY, LRIG2, HIVEP1, JMJD1C, UBR4, RP11-157K17.5, MLLT10, PRR14L, YLPM1, UBR5, ATRX, MARCHF6, NBEA, PLEKHM3, ASXL2, MYCBP2, RREB1, PIAS1, PHF3,
AKAP13, KAT6B, ZNF652, ARHGAP26, MAP3K2, RALGAPB, DNHD1, AC092881.1, AMELX, ANKRD36B, ZNF264, EP400, AFF4, CARINH, NCOA6, ZNF407, NUP214, CRYBG3, RC3H1, DENND4C, SMG1P3, CROCCP3, ZNF507, LRRTM2, CDK13,
FAM193A, PHF12, VPS53, LRRC37B, NHLRC2, ADGB, RALGAPA1, CHD6, CHD7, SFSWAP, ELMO1, LYST, DNAH1, ARHGAP32, BTBD7, ZBTB20, GDAP2, TCF7, DGKH, ZNF782, NOTCH2NLA, RP11-453N18.1, SMAD2, SYT2, RFX7,
CREBBP, TRRAP, RBM12B, MYO9A, CENPC, SREK1, ARID4A, HNRNPRP1, PFN1P2, MPV17L, BIRC6, NCOA2, LHFPL5, BRD10, GARNL3, BRWD1, TCF4, POLR2J3, ZKSCAN8, PBRM1, SBF2, TTC28, GAPVD1, ANKRD36C, RESF1,
FAM120B, DMXL1, HLA-DPB2, WNK1, SPDYE16, ANKRD44, NPIPB5, ARIH1, RP11-311B14.1, PSMD10P1, PUM2, QRSL1P3, TAS2R30, EPC1, BTBD18, CNTRL, USP49, MGA, RAB11FIP1P1, RP11-188C12.2, INPP4A, VPS13C, CREB5, TUT4, RAPGEF6,
PCNX1, ELK4, OGA, SHPRH, UVSSA, GRK3, KDM5A, ERC1, HIPK1, MECP2, PBX1, DDX6, CNOT1, SPG11, TAOK1, LRBA, FAM135A, DENND11, RP11-330C7.3, ZNF141, PIKFYVE, TSHZ2, CRLF3, ITPR2, FRYL,
RRP8, LRRC37A4P, TRIM33, MED13, ZNF587B, RP11-820K3.2, AFF1, DENND3, RP11-1023L17.1, PLEKHM1P1, ZBED6, SUZ12P1, ZNF621, NAA25, SSBP2, OGT, SETBP1, AKAP9, SMCHD1, VPS13D, ZNF721, NCBP3, SENP6, ZMAT1, RBM33,
CSPP1, PTBP2, SOS1, ARFGEF1, TNKS, CNOT6L, MDN1, ZFHX4, TMEM33, FOXP1, PLEKHA3, LNPEP, ZNF638, NSD1, DGKE, LRRC37A2, AKAP11, ZNF655, ATG2B, NOVA1, LPP, WDR33, SETP10, RLIMP1, ZC3H11A
